Organism: Homo sapiens
Source: Enrichr library GWAS Catalog 2025
Set type: genes mapped to variants associated with a trait
Resource: https://www.ebi.ac.uk/gwas

Genes (29):
- HHAT (hedgehog acyltransferase)
- PTPRF (protein tyrosine phosphatase receptor type F)
- CAPN13 (calpain 13)
- FTO (FTO alpha-ketoglutarate dependent dioxygenase)
- PRKAR1A (protein kinase cAMP-dependent type I regulatory subunit alpha)
- STK32A (serine/threonine kinase 32A)
- NTM (neurotrimin)
- CDK10 (cyclin dependent kinase 10)
- POP5 (POP5 ribonuclease P/MRP subunit)
- TRIM64C (tripartite motif containing 64C)
- CNTN4 (contactin 4)
- MYOC (myocilin)
- CRHR1 (corticotropin releasing hormone receptor 1)
- ADAMTS2 (ADAM metallopeptidase with thrombospondin type 1 motif 2)
- FUT1 (fucosyltransferase 1 (H blood group))
- TRIO (trio Rho guanine nucleotide exchange factor)
- NKIRAS1 (NFKB inhibitor interacting Ras like 1)
- SLC14A2 (solute carrier family 14 member 2)
- LIPF (lipase F, gastric type)
- SSBP4 (single stranded DNA binding protein 4)
- CRACDL (CRACD like)
- STK33 (serine/threonine kinase 33)
- ASXL3 (ASXL transcriptional regulator 3)
- RSPO2 (R-spondin 2)
- CSMD1 (CUB and Sushi multiple domains 1)
- VPS13B (vacuolar protein sorting 13 homolog B)
- ATF2 (activating transcription factor 2)
- CIPC (CLOCK interacting pacemaker)
- ABO (ABO, alpha 1-3-N-acetylgalactosaminyltransferase and alpha 1-3-galactosyltransferase)

Gene set: INTAKE OF TOTAL SUGARS
